gingival recession
Homo sapiens, Harmonizome dataset DISEASES Text-mining Gene-Disease Association Evidence Scores

Set type: disease
Association: gene-disease associations from automated text-mining of biomedical literature
Measurement: association by text-mining

Genes (37):
- MCM8 (minichromosome maintenance 8 homologous recombination repair factor)
- SERPINF2 (serpin family F member 2)
- CDYL (chromodomain Y like)
- CLNK (cytokine dependent hematopoietic cell linker)
- KCNK6 (potassium two pore domain channel subfamily K member 6)
- PDGFB (platelet derived growth factor subunit B)
- MCF2 (MCF.2 cell line derived transforming sequence)
- COPB1 (coat protein complex I subunit beta 1)
- SLC2A10 (solute carrier family 2 member 10)
- BAG6 (BAG cochaperone 6)
- NOTCH1 (notch receptor 1)
- PRSS21 (serine protease 21)
- IMPA1 (inositol monophosphatase 1)
- NPB (neuropeptide B)
- FN1 (fibronectin 1)
- MUL1 (mitochondrial E3 ubiquitin protein ligase 1)
- SEMG1 (semenogelin 1)
- IL1B (interleukin 1 beta)
- KLK4 (kallikrein related peptidase 4)
- JMJD6 (jumonji domain containing 6, arginine demethylase and lysine hydroxylase)
- ITM2B (integral membrane protein 2B)
- NOVA2 (NOVA alternative splicing regulator 2)
- TBX1 (T-box transcription factor 1)
- MMP8 (matrix metallopeptidase 8)
- GDF5 (growth differentiation factor 5)
- HSPB7 (heat shock protein family B (small) member 7)
- IL1A (interleukin 1 alpha)
- CA8 (carbonic anhydrase 8 (inactive))
- COL3A1 (collagen type III alpha 1 chain)
- RALA (RAS like proto-oncogene A)
- AREG (amphiregulin)
- MPZ (myelin protein zero)
- TIMP1 (TIMP metallopeptidase inhibitor 1)
- F2R (coagulation factor II thrombin receptor)
- FGF2 (fibroblast growth factor 2)
- ADAMTS2 (ADAM metallopeptidase with thrombospondin type 1 motif 2)
- CD68 (CD68 molecule)
